ZNF408 (zinc finger protein 408)
Homo sapiens, ChIP-Atlas target genes

Method: ChIP-seq peaks within 1 kb of the transcription start site, averaged over public experiments; at most 1,000 genes are listed

Genes ranked by mean peak score (34):
IQCE, COA8, BAG5, SLC25A39, SNUPN, TMEM14C, TMEM14B, ATP6V0A2, KCTD6, RPP14, HTD2, LRPPRC, PXK, BLTP2, CILK1, YTHDF2, USP39, C2orf68, USP17L5, USP17L30, USP17L29, USP17L28, USP17L27, USP17L26, USP17L25,
USP17L24, RDH14, TRMO, USP17L17, GAGE2C, GAGE2B, GAGE2A, WDR74, ZC3H4
